Transcription factor: Su(H) (Suppressor of Hairless)
Species: Drosophila melanogaster
Database: TFLink, small- and large-scale evidence

Targets (441):
tutl, ttk, fas, E(spl)m8-HLH, trbl, HmgD, shn, nrv1, Su(z)2, cpo, E(spl)m7-HLH, D, Acsl-RA, tal-3A, Glyp, aralar1, wapl, ACSL1, shep, btd, grn, Ten-a, CG9114, ctrip, Moe,
Ude, CrebA, RnpS1, elB, fng, trol, salm, sob, Treh, Rgl, Kdm4B, pk, CG6424, NFAT, Hex-A, ltl, GstE12, IP3K1-RA, CG14053-RA, sgg, CG6044, Mes2, pdm3, Dp1, RhoGAP18B,
Pcyt1, ps-RK, B4, Msp300, RyR, lawc, CG3919, Ten-m, orion, pdm2, PP2A-B'-RC, tal-1A, CG9331, CG33555-RA, fray, scb, ro, sd, Pez-RA, sima, rpr, Dsp1, stv, Plc21C, Amun,
trh, Asph, Bacc, Alhambra, rib, tei, dlg1, CG17735-RB, T48, bi, Nost, wnd, kay, Glut4EF, CG43736, tmod-RC, Psc, fas-RA, fs(1)h, tal-2A, SK, mys, JhI-21, brat, CG11198-RA,
rhea, CG6465, bun, bol, aos, aop, cana, CG17328, Indy, CG3961, wech, Tollo, Sfp26Ad, Nt5b, Mrp4, PGRP-LE, Rho1, Pez, RpL10Ab, CG32372-RA, gce-RA, mRpL13, E(spl)m4-BFM, sbb, ACC,
CG14434, Ocho, wit, EcR, Gyc76C, beat-Ia-RA, unc-5, egr, Chc, Gycalpha99B, CG14656-RA, CG17834, CG13895, CG10479, klu, RpS27, sna, CG34164, tkv, moody, Ptp36E, CG3097, Pur-alpha, Hr4, CG46309,
Vha100-2, CG13917, lola, CG8861, CG14990-RA, Dad, toc, eyg, wrd, mura-RC, Vha16-1, CG42388-RF, Ptx1, by, ush, RpL7-like, imd, Octalpha2R, ebd1, CHMP2B, Zasp52, jvl, Hr3, IntS6, Lk6,
Mcr, Jupiter, mam, eIF4E1, Mct1, px, RpL34b, sm, mRpL23, CG13907, nej, betaTub97EF, CG31808-RC, gce, CG16936-RA, CG10602, CG3829, al, CG12402, Dfd, elav, Hers, Mob2, crol, skd,
CG5001, Eip63E, CG13252, BcDNA.GH05095, en, CG30089, CG3164, pum, CheB93b-RA, noc, msi, tio, CG31279-RB, nub, rdx, INPP5E, CG9663, E(spl)m2-BFM, CG31279, ps, MFS14, mura, px-RC, rhea-RA, Act5C,
Inx2, CG31522, chic, clu, Awh, Tret1-1, mor, CG12768, CheB93b, E(spl)mbeta-HLH, Cpr, CG6592, E(spl)m5-HLH, Alk, Sam-S, ogre, E23, cic, HDAC6-RB, Dhit, beat-Ia, CG3277, apt-RB, corto, rdgA,
Naprt, Pax-RF, CG31729, Nup37, CG14053, CG1806, comm, CG14502, tacc-RA, CG9921, Gpdh1, Pgk, MED8, CG32782-RC, Alh, larp, Sox15, lin-28, shot, Alh-RI, IP3K1, CG32549-RA, spi, emc, Dll,
Tet, vg, Tlk, GEFmeso, tal-AA, CG9743, Doc3, sas, brwl, PP2A-B'-RK, fz2, CG14755-RA, esg, Galt, Rac2, Prps, Egfr, E(spl)mdelta-HLH, lbe, Ak3, pnt, inv, CG11352-RD, CG1265, dikar,
CG2865, zfh2, mub, CG7582, spri, L, Atpalpha, PRL-1, Dr, Cad86C, Ugt302C1, tmod, Oatp74D, Alp12, CG33144, Or88a, sesB, tmod-RA, Imp, tai, CG10019, CG3349, eyg-RA, Rtnl1-RD, Fmr1,
CG14990, kuz, tou, nab, Sms, pes, dpp, 14-3-3zeta, tlk-RC, Lim1, lbl, trn, Rack1, CG12828-RA, sqz, Syt7, E(spl)m6-BFM, Ser, CG12828, tkv-RC, eIF2Bbeta, CG8929, CG4733, emp, MYPT-75D,
for, bark, dve, RhoGAP18B-RD, CG1146, neur, CG7985, ago, disco-r, ds, brk, CG32194, Shrm, mirr, apt, Ugalt, disco, smp-30, ftz-f1, HDAC6, Trf2, MFS10, CG32955, Su(H), htl,
cnc, nebu, CG13506, CG9171, numb, jbug, Pdk1, Rtnl1, CG5953, CrebB, tai-RA, E(spl)mgamma-HLH, CG12290, jim, CG31522-RD, stwl, Toll-7, ptc, CG13085, HDAC1, tsh, Pde8, btsz, H15, tara,
Grip, CG9932, tkv-RA, chrb, toc-RF, sv, sog, CG12698, Acsl, CG12730, caps, Src64B, scyl, RhoL, tacc, Pax, Ric, Ubqn, msi-RB, oc, Gadd45, tacc-RE, Tcs5, mei-P26, Pdp1,
dysf, ckn, Gdap2, shn-RC, CG13631, gish, Hr38, unc-4, Hsp70Ba, sim, CG8132, fz, CG33691-RB, l(3)neo38, trn-RA, Pino
